Organism: Gallus gallus
Source: Gene Ontology annotations
Aspect: molecular function
Evidence codes: IBA biological aspect of ancestor; IEA electronic annotation; IPI physical interaction

Genes annotated directly (4):
- PCASP1 (paracaspase 1): enables, IPI with UniProtKB:Q5F3W0 (occurs in B cell) PMID:16301747
- CASP14: enables, IBA
- RIOK3 (RIO kinase 3): enables, IEA
- FADD (Fas associated via death domain): enables, IBA; IEA

GO term: caspase binding
Binding to a caspase family protein.
Identifier: GO:0089720
Parent terms: is a protease binding
